Disease: Homozygous familial hypercholesterolemia
Species: Homo sapiens
Database: Orphanet rare diseases and associated genes
Description: A rare disorder of lipid metabolism characterized by severely elevated plasma total cholesterol, low-density lipoprotein (LDL) cholesterol levels, and subsequent premature formation of atherosclerotic plaques in the coronary arteries, proximal aorta, and other arteries, significantly increasing the risk of premature cardiovascular disease and death. Xanthomas of the skin and in tendons are also a hallmark of the disease. Lethality is high due to early complications, in particular myocardial infarction and aortic valvular disease.
Identifier: ORPHA:391665
Parent terms: is a Rare hypercholesterolemia

Associated genes (6):
- ABCG5 (ATP binding cassette subfamily G member 5): candidate gene tested, (not yet assessed) PMID:20172523
- ABCG8 (ATP binding cassette subfamily G member 8): candidate gene tested, (not yet assessed) PMID:20172523
- APOB (apolipoprotein B): disease-causing germline mutation(s), PMID:24404629
- LDLR (low density lipoprotein receptor): disease-causing germline mutation(s), PMID:24404629
- LDLRAP1 (low density lipoprotein receptor adaptor protein 1): disease-causing germline mutation(s), PMID:11326085
- PCSK9 (proprotein convertase subtilisin/kexin type 9): disease-causing germline mutation(s), PMID:24404629
